Set: PC(22:6(4Z,7Z,10Z,13Z,16Z,19Z)/22:6(4Z,7Z,10Z,13Z,16Z,19Z))
Species: Homo sapiens
Database: Harmonizome dataset HMDB Metabolites of Enzymes
Link: http://www.hmdb.ca/metabolites/HMDB08748
Set type: metabolite
Association: protein-metabolite associations by manual literature curation
Measurement: association by literature curation

Genes (77):
PEMT, ATP11B, PLD4, PLSCR3, BDH1, PITPNM3, PLA2G5, PITPNM1, CEPT1, CLC, LCAT, PLCD3, ATP11A, ATP8A1, LYPLA2, PLA2G4F, LPCAT2, PLB1, PLA2G4D, PLTP, ATP8A2, PNPLA6, LRAT, PLA2G12B, PLA2G4C,
PLA2G2A, SGMS1, PCYT1A, PCYT1B, ATP10D, PITPNA, PLD3, PLA2G6, PLA2G2C, PLA2G2D, PITPNB, PTDSS1, PLD6, CHPT1, PLA2G12A, PLSCR2, PLA2G2E, PCTP, PEBP1, ABCB4, LYPLA1, MOGAT2, LPCAT1, PLA2G2F, PLSCR4,
ATP9A, PLD2, LPCAT3, CHKA, PITPNM2, ATP8B3, ATP8B4, PLSCR1, ARFGAP1, PEBP4, PLA2G10, ATP8B2, ATP11C, PLA2G4B, PLA2G4A, PLD1, SGMS2, PLA2G4E, ATP10B, PLSCR5, APOA5, SCGB1A1, ATP10A, PLA2G3, PLA2G1B,
ATP8B1, PLA2G15
